Organism: Danio rerio
Source: ZFIN single-gene phenotypes, by affected structure or process
Aspect: biological process

Genes whose perturbation gives this phenotype (1):
- dcc (DCC netrin 1 receptor): (disrupted) rw0Tg + MO1-dcc ZDB-PUB-061229-17; (disrupted) rw0Tg + MO3-dcc ZDB-PUB-061229-17; (disrupted) rw0Tg + MO2-dcc ZDB-PUB-061229-17

Further genes annotated to more specific terms (2):
- daam1a (dishevelled associated activator of morphogenesis 1a)
- ulk2 (unc-51 like autophagy activating kinase 2)

Phenotype: dendrite development
The process whose specific outcome is the progression of the dendrite over time, from its formation to the mature structure.
Identifier: GO:0016358
Parent terms: is a neuron projection development; is a anatomical structure development
Child terms with annotated genes: dendrite morphogenesis (2)
